Organism: Homo sapiens
Source: Probes & Drugs

Targets (4):
- GRIK3 (glutamate ionotropic receptor kainate type subunit 3): cellular pActivity 6.17
- GRIK5 (glutamate ionotropic receptor kainate type subunit 5): cellular pActivity 4.7
- GRIK2 (glutamate ionotropic receptor kainate type subunit 2): cellular pActivity 5.39
- GRIK1 (glutamate ionotropic receptor kainate type subunit 1): cellular pActivity 8.42

Compound: CHEMBL63861
